Organism: Homo sapiens
Source: Gene Ontology annotations
Aspect: biological process
Evidence codes: IMP mutant phenotype

Genes annotated directly (1):
- KCNJ2 (potassium inwardly rectifying channel subfamily J member 2): involved in, IMP PMID:11371347

GO term: regulation of skeletal muscle contraction via regulation of action potential
Any process that modulates the frequency, rate or extent of skeletal muscle contraction by depolarization of muscle membrane and ionic fluxes.
Identifier: GO:0014861
Parent terms: is a regulation of skeletal muscle contraction; is a regulation of action potential
Regulates: regulates regulation of skeletal muscle contraction by action potential
